# Hair

Organism: Homo sapiens
Source: Harmonizome dataset dbGAP Gene-Trait Associations
Set type: trait
Association: gene-trait associations curated from genetic association studies
Measurement: genetic association by data aggregation from genome-wide association and other genetic association studies

1: A slender threadlike outgrowth of the epidermis of an animal; especially: one of the usually pigmented filaments that form the characteristic coat of a mammal. 2: The hairy covering of an animal or a body part; especially: the coating of hairs on a human head. (BRENDA Tissue and Enzyme Source Ontology, BTO_0001501)

Genes (7):
- TCHHL1 (trichohyalin like 1)
- TCHH (trichohyalin)
- WNT10A (Wnt family member 10A)
- FRAS1 (Fraser extracellular matrix complex subunit 1)
- THADA (THADA armadillo repeat containing)
- TSHR (thyroid stimulating hormone receptor)
- RSL24D1P7 (ribosomal L24 domain containing 1 pseudogene 7)
